Organism: Homo sapiens
Source: ChEA3 tissue library, upper GI
Content: genes co-expressed with the factor in samples of this tissue

Co-expressed genes (300):
ETV2 ORMDL1 RPS2P55 NAT9 RP11-889L3.4 RPL7P50 PPY MRTO4 ENO1P2 RP1-232L22__A.1 NPM1P4 RP11-1036F1.1 MLST8 RP11-7G12.1 C22orf46P SERPINB6 RPS24P17 SPDYE7P RPL6P8 EIF4A1P9 ABCG4 RPL30P4 SERTM1 GJC3 NARS2
RP3-399J4.2 NF1P8 RP11-256K7.1 UBA52P8 CFAP300 RPL21P1 RPS27P27 ESYT3 COLEC10 AL132640.1 RP3-468K18.5 RPL34P6 FBXL9P MS4A14 TMEM121 EXTL1 WDR5 RP11-270M14.1 RP11-54D18.4 RP11-756P10.3 RP11-545E8.1 CENPT FDPSP8 ADORA2B OR7E29P
CDC25A FRG2 RP11-134K1.2 PRL RP11-393I2.2 AC136612.1 RPL6P7 RPL30P12 RP11-157L10.1 RPSAP54 PHF24 RP11-151H2.3 YEATS4 TMEM69 MISO1 GID4 IGFN1 RPL5P25 FAM209B RP11-731J8.1 TMEM150C PDXP CMIP GAGE10 NPY1R
PFN3 RPL18AP16 YJU2 ZNF644 CGA GMPPA RBBP8NL CRBN RP11-613M10.8 RPL23AP3 FAM110B C1orf146 GPR158 RP1-273G13.1 ISY1 ATG12 HGF EDEM2 NAXE RAB2A CTD-2290C23.1 KIF28P CCNE2 RBM27 DECR2
PDK2 RPS14 PNPT1 MRPL23 OR7E46P USPL1 CYP8B1 ZNF670 TSPAN10 DXO RPL3P1 BACE1 PRAF2 CH507-9B2.5 EIF3H OST4 CENPO LEAP2 ECH1 BAG2 CCDC106 RPS4XP2 NPIPA2 SEC23IP HDHD2
RP11-307I14.2 RPL5P31 DDA1 CTC-308K20.4 NAA50 RPL31P63 RPL34 GAPDHP74 KLHL8 RP11-640N20.6 RPL7P37 FARSB RP11-713C19.2 RPL6 TBC1D3I RP11-115N12.1 KRT8P12 DENND10 TRMT6 RP11-1396O13.1 SMIM29 ZNF25 PGM3 RP11-359H18.2 B9D1
B4GAT1 NANP DNAH8 RPL21P127 AC073072.7 AP000350.10 SYP NSMCE3 EMID1 SELENOS B4GALNT4 AC073551.1 CZIB DCST2 YIF1A MTRF1 UBN1 PDE1A TIMM10 HOXB2 DCTPP1 ZDHHC8 AURKC RP11-58A11.2 SH2D4A
RP11-190G13.4 ABCC2 RP11-1035H13.3 AGFG1 GBE1 NTPCR SCML1 TOR2A SPATS2 CCDC124 ENG KRABD3 RP11-423H2.1 STMN3 RNF2 ARMC10P1 RPL23AP57 EMBP1 PMS2P10 RP11-17M15.2 OLA1P2 PSMC3 AMN1 TAS2R64P RP4-700A9.1
AP000619.5 AC104308.2 EVI5 RPS4XP7 OR7E104P NME6 TXNP3 CTD-2061E19.1 RPS24P13 NINJ1 ARPC3 IFNW1 EXOSC2 GJC2 XKR7 CLRN1 ADGRB2 CGB7 SLC35F2 SETP20 SLC37A4 RP11-111K18.1 DCAF4L2 RP1-95L4.4 ALPL
RPAP3 RP4-633I8.3 FLAD1 BRAFP1 CTD-2207L17.1 WBP4 ZNF112 RP11-115L11.1 BMP8B TM2D3 MOB1B NPIPA5 RPL29P11 SNX21 TBC1D20 RPS18P13 OXA1L ABHD11 RP11-681N23.1 RHOT1 RP11-130L8.3 NINL EEF1B2P7 SPDYA ARHGAP42P5
RP11-277B15.1 MECR USP21 MIS12 MMP11 MRPL49 RPL11P5 HNRNPA1P21 RFTN2 RLF AGER ARHGEF1 ZFYVE28 EXOSC4 TMEM205 CLEC4C RPL21P38 TMEM14C TNNI3K SERTAD3 AGBL3 RP11-151F5.2 PRSS55 GNPDA2 RPL21P120
RP11-429A20.2 CCDC68 RPL23AP91 RPL11 RP11-142L4.3 MAPK3 COP1P1 CCDC8 RP11-351E7.2 COL18A1 KLHDC10 GNG5 RBIS MYO5BP3 KCTD9P5 HEXB HESX1 AAAS RP11-435I10.4 RPL12P24 MICU1 RP11-112J1.1 KCNQ2 KLF3P1 AC021106.1

Transcription factor: ZNF691 (zinc finger protein 691)
